ZBTB44 (zinc finger and BTB domain containing 44)
Homo sapiens, TFLink, small- and large-scale evidence

Targets (679):
USP31 CFDP1 WDR26 WDR37 NBEA GSPT1 CLCN3 POLE TBL1XR1 EPC1 INTS10 ZNF580 PAXBP1 CAPNS1 PPCS H3-3A ZMYND8 TSR3 AGTPBP1 CDC42BPA TSEN54 HEBP1 SUB1 PURA FBXO31
TMCC3 PIWIL2 MTUS1 TXNRD1 HOXB8 MICALL1 NAA16 SRCAP RFTN1 ZNF575 MARK4 IFI6 ZNF608 EPRS1 FRY ANKRD13A PLCH1 NEDD4L PPFIBP1 SLC38A1 PIAS4 MAP2K5 SMARCD2 POLE4 CSNK1G3
SERPINI1 ZNF668 CRADD ZMIZ1 EFHC1 UCHL5 LRFN2 ASCC1 NOG TSEN2 MAN1C1 FBXL9P MGRN1 RNF182 MKKS N4BP1 GRK6 FYTTD1 ARID1A F12 TFAP2A CEP135 SPRING TMEM52 ATF7IP
EOLA1 PXMP2 PHF21A BAZ2A TSTD2 CASZ1 TRIM8 MCM3 MAP1LC3B BLCAP ANXA11 GNB2 LYPD5 CLN8 H4C1 GALNT12 HERC5 SEMA7A DPP8 SLC16A2 EFEMP2 MAPK8IP3 CSDE1 ST6GALNAC2 CLDN7
SETD7 CABLES2 ANO8 SUGT1 AMACR TBL1X CENPU IGFBP5 PSIP1 CSRNP2 LGALS8 KLRK1 MRPS31 DCP1A UBE2F-SCLY HOXC4 PLK3 FOXN4 TJP3 CCBE1 PTK7 DISP1 PIPOX RAB2A REEP5
WDR62 CCT6B CHSY1 DYNC1I2 SARAF CROCC BACH2 SAMD4B TBCC ADAM11 ADAM22 ITGA8 SSX2IP SCAF8 GEM ITPRIP ELP3 NCOA7 TXNL1 PKN2 LGALS1 RTEL1-TNFRSF6B ARHGAP18 GCHFR TRADD
IGF1R MKLN1 ENPP3 CAND1 DDX24 MBNL1 STMN3 FMN2 PIK3IP1 ERBB3 NMT2 ZBTB38 CUEDC2 ARL14EPL TSHZ1 STMND1 TPD52L1 PIM1 ACAT2 RNF144B MARVELD3 KDM2B MTF2 NAP1L2 ZC2HC1A
ATP2B4 ZNF233 RESF1 C11orf52 PLCE1 CHIC2 CDC42SE1 TSC22D2 SPSB1 EYA3 ADGRL1 ZBED3 PCBP2 CALD1 ZNF281 FAM217B FCHSD2 PLD3 KMT2C PRKAB2 LRRC41 ADGRB2 CDKN2C MARCHF8 FAM149A
DPYSL5 SLC35C1 PPP1CC PRR12 LRP6 KCTD5 TSEN15 ZNF217 NFIB FBXL16 CACNB2 LDHA CACNA1D SMG8 LTBR PIEZO1 GLS RABGAP1L MCMBP FAM222A DRG2 ATN1 CCPG1 TFAP4 TLK2
SIAH2 DGLUCY VWA7 RNF220 TEX261 STK40 FAM174C MAP4 ANKRD40 SSBP2 JADE1 TPD52 ETF1 SBK1 AKAP1 TTC13 IGFLR1 FAT3 GTPBP3 PRKCE CSRNP3 INHBE ADIPOR1 DLX2 ORMDL3
NFIA SLX4IP PARP16 KLF7 NANS RASSF4 ARHGAP29 IFI44L NDUFB7 TBC1D10A REEP2 BICRAL LRP8 ANKDD1B ULBP1 CKB COMMD2 RRP1 RPGRIP1 DBP LAMP1 BMF FBXW9 EIF2B5 BPNT1
CASKIN2 FIS1 RAB30 BASP1 APOLD1 TEF CSNK1G2 HIP1R CCNO NR2F2 ATF6 PPP2R2B BSCL2 SEMA6A TBC1D16 ENAH MSH3 LRIG3 UBC POLR3E B3GALT4 BICDL1 RFFL ZC3H12C MAPK4
XTBD1 EMC4 NIPBL GAS1 MRPS15 CITED2 GATA2 RSPO3 TBC1D9 AP3B1 CBX4 ZNF428 CHCHD7 PTK2 PPP6R1 VGLL4 CRYBG1 POLR1F ERGIC2 NOL4 RBM28 H2AC11 RBBP5 RANBP1 HOXA3
BAHD1 TMEM79 NREP DUSP6 TMOD1 WDR70 FBXL20 POC5 EPB41L4B WNT10A CCDC183 CUEDC1 DYNC1I1 NOSIP EFNA5 RNF43 KMT5A NOP10 LIMA1 BICD1 OCEL1 ZNF875 SCML4 KLHDC9 RUBCN
PDK3 SIX1 CCDC106 LMNB1 PHOSPHO1 FGD4 RBM27 CFAP74 ZZZ3 AKAP11 ANXA9 VPS13B EDEM2 CEBPA HSF2BP KCTD14 ABHD12 OGT MEGF10 SLC39A3 MRPL34 IFT81 SLFN12 ZDHHC8 BAX
PLAC8 NLRC5 ZNF581 DOC2A TGIF1 SETD5 RRP1B RBM17 SPRY2 FLT3 VAMP1 JAKMIP2 NKPD1 ZNF394 CDK11A TFEB MBD5 AVPI1 DLX6 MDC1 UBE2O YAP1 PIERCE2 SPAG7 ACVR1
MAST4 PTEN CTNNA1 PRRG2 C11orf68 DHFR POC1A NCDN CLASP2 ATP6V0D1 MRPL55 KDM1A VPS51 NDUFS7 ACE CASTOR3P STAT6 ARB2A BRF1 RPS26 PGK1 ACBD5 ADGRF4 CHD9 PHAF1
KBTBD2 RHOF ASPH TUBA1A ALDOA USP44 SINHCAF HAP1 RCAN1 TRMT2A AURKAIP1 FAM3C AMN1 C5AR1 HEXIM2 UBE2F NUTM1 DHRS13 CELF2 RWDD1 SYNPO2 ATXN7 UBB FBRS MDM2
SAMD11 MAML1 DZIP1L GLI3 PPP4R3A CATSPERG STOML1 PLD1 CDKL5 ZFX TRIB3 LHX6 RAI14 SIAH1 GABPB2 MTARC1 RGS20 HPF1 TM7SF2 HNRNPU PMM1 VLDLR COG2 ORC4 SMG5
PPP1R3D NCBP1 TSC22D4 EBF3 CHRNA9 EMX2 NRN1L DRAP1 ZNF510 MRPL4 URI1 EXTL2 RERE G6PC3 PCM1 CSK HOXA9 C19orf47 WDR7 PXK ATP2C1 FYN PDE4B RTEL1 ARHGEF6
ENO3 NELFB ARV1 TLE6 SMU1 PAPSS2 NUP43 MED15 FOXP2 EML2 FAM133A STUM RPL27 TRIM2 SEMA3C GGNBP2 MACF1 SLC16A14 ADGRF2P TGIF2 PIP5K1B HEATR1 GNG3 NDUFS6 TMEM101
DSTYK ASPNAT YPEL3 CHD2 PRMT2IP IFI27L1 FAF1 SLC16A6 SEMA6D HOXC6 KIAA0319L CRIPTO ANK3 GTSF1 CCDC192 ZMYND12 RO60 FASTK CRNKL1 ELF1 CLIC4 PGAM5 TNC NEGR1 PDE4D
AFF4 SLC35E2A OMG ABCG1 PRUNE2 FBXO32 ADAMTS6 AKAP7 DNAJC6 THYN1 DDIT4 LIG3 GEMIN7 ZFC3H1 USP3 GNPTG FRYL BEND5 CYP39A1 TGFBR3L WDR6 LMO4 SLC25A27 HEXA ZYG11B
CLTC UBE2E1 STC1 ACAD8 FGF9 PRR14L KTI12 CENPT PTPA SH2B3 FBXW2 TMEM208 PSPC1 ZBTB17 CCDC33 BMPER HOXB9 THAP2 GSTCD LRRC1 BBC3 ZNF155 LRRC49 PTCH1 ATG5
TNS2 SCN8A TRERF1 ASPSCR1 KSR2 MAP6 TM7SF3 ZNF609 EGLN2 CDKN2A PBK SPAG8 SEPHS1 ERCC5 PEMT KATNB1 ARID5B ZCCHC4 ADNP ANKRD18B LCORL AARS2 ABCB9 DHRSX SMAD5
DHTKD1 INTS12 FREM2 CAV1 TLCD3B HTR3A USP22 LASP1 YARS2 HMGN3 C1orf35 SMAD1 KDM2A NTN4 NFE2L1 SLC11A2 RPTOR STK17B EMC9 ETHE1 YWHAZ DLC1 TMEM14C SRCIN1 STX4
YARS1 HNRNPD RNF217 FOXN2 C6orf52 MED23 RBL1 GBA1 CWC25 TOP3B KMT2A PTPRD PIP4P2 PLAG1 TMEM134 RNF145 ATXN2 TMCC2 GALNTL5 NCAM1 SOCS2 L3MBTL3 HOXA1 ZNF416 RBMS3
PDCD10 TP53I13 ST7 GNAL
